# Tracheal Goblet cell - Respiratory System

Organism: Homo sapiens
Source: Enrichr library HuBMAP ASCTplusB augmented 2022
Set type: marker genes of a cell type
Resource: https://hubmapconsortium.github.io/ccf-asct-reporter/

Genes (101):
- MYO5C (myosin VC)
- PRR15 (proline rich 15)
- RBM47 (RNA binding motif protein 47)
- RIPK4 (receptor interacting serine/threonine kinase 4)
- HABP2 (hyaluronan binding protein 2)
- FGA (fibrinogen alpha chain)
- CDH1 (cadherin 1)
- OR7E14P (olfactory receptor family 7 subfamily E member 14 pseudogene)
- TJP3 (tight junction protein 3)
- GPRC5C (G protein-coupled receptor class C group 5 member C)
- TMEM92 (transmembrane protein 92)
- ARHGEF16 (Rho guanine nucleotide exchange factor 16)
- LCN2 (lipocalin 2)
- PON3 (paraoxonase 3)
- GPRIN2 (G protein regulated inducer of neurite outgrowth 2)
- PLEKHA7 (pleckstrin homology domain containing A7)
- HNF1B (HNF1 homeobox B)
- MUC13 (mucin 13, cell surface associated)
- GPX2 (glutathione peroxidase 2)
- TFF2 (trefoil factor 2)
- GOLT1A (golgi transport 1A)
- CLDN2 (claudin 2)
- RASSF10 (Ras association domain family member 10)
- MB (myoglobin)
- KRT7 (keratin 7)
- COBL (cordon-bleu WH2 repeat protein)
- CEACAM5 (CEA cell adhesion molecule 5)
- GCNT3 (glucosaminyl (N-acetyl) transferase 3, mucin type)
- TOX3 (TOX high mobility group box family member 3)
- SLC23A1 (solute carrier family 23 member 1)
- FOXA2 (forkhead box A2)
- B3GNT3 (UDP-GlcNAc:betaGal beta-1,3-N-acetylglucosaminyltransferase 3)
- TMC5 (transmembrane channel like 5)
- FA2H (fatty acid 2-hydroxylase)
- BCO1 (beta-carotene oxygenase 1)
- ELF3 (E74 like ETS transcription factor 3)
- C9orf152 (chromosome 9 open reading frame 152)
- TRIM31 (tripartite motif containing 31)
- MST1R (macrophage stimulating 1 receptor)
- HID1 (HID1 domain containing)
- POU2AF3 (POU class 2 homeobox associating factor 3)
- C1orf116 (chromosome 1 open reading frame 116)
- ERLN (endoregulin)
- PLCH1 (phospholipase C eta 1)
- CCDC33 (coiled-coil domain containing 33)
- INHBB (inhibin subunit beta B)
- CYP24A1 (cytochrome P450 family 24 subfamily A member 1)
- CRB3 (crumbs cell polarity complex component 3)
- AGR2 (anterior gradient 2, protein disulphide isomerase family member)
- EVPL (envoplakin)
- FOXA1 (forkhead box A1)
- KRT4 (keratin 4)
- AP1M2 (adaptor related protein complex 1 subunit mu 2)
- S100P (S100 calcium binding protein P)
- SPINT2 (serine peptidase inhibitor, Kunitz type 2)
- MUC5AC (mucin 5AC, oligomeric mucus/gel-forming)
- CP (ceruloplasmin)
- MALL (mal, T cell differentiation protein like)
- WNT7B (Wnt family member 7B)
- MMP7 (matrix metallopeptidase 7)
- KRT87P (keratin 87, pseudogene)
- BTC (betacellulin)
- MTUS1 (microtubule associated scaffold protein 1)
- TMEM184A (transmembrane protein 184A)
- CAMSAP3 (calmodulin regulated spectrin associated protein family member 3)
- MUC2 (mucin 2, oligomeric mucus/gel-forming)
- BCAS1 (brain enriched myelin associated protein 1)
- ACY3 (aminoacylase 3)
- KIF12 (kinesin family member 12)
- RPH3AL (rabphilin 3A like (without C2 domains))
- MLPH (melanophilin)
- POF1B (POF1B actin binding protein)
- TNS4 (tensin 4)
- ST6GALNAC1 (ST6 N-acetylgalactosaminide alpha-2,6-sialyltransferase 1)
- LIPH (lipase H)
- ALDH3A1 (aldehyde dehydrogenase 3 family member A1)
- SCNN1A (sodium channel epithelial 1 subunit alpha)
- PKP3 (plakophilin 3)
- KLHDC7A (kelch domain containing 7A)
- IGSF3 (immunoglobulin superfamily member 3)
- FGL1 (fibrinogen like 1)
- MUC5B (mucin 5B, oligomeric mucus/gel-forming)
- SLC22A3 (solute carrier family 22 member 3)
- MISP (mitotic spindle positioning)
- CELSR1 (cadherin EGF LAG seven-pass G-type receptor 1)
- SMPDL3B (sphingomyelin phosphodiesterase acid like 3B)
- EHF (ETS homologous factor)
- AC007325.2
- CD24 (CD24 molecule)
- SPDEF (SAM pointed domain containing ETS transcription factor)
- CEACAM6 (CEA cell adhesion molecule 6)
- SFN (stratifin)
- KRT8 (keratin 8)
- GRB7 (growth factor receptor bound protein 7)
- SULT2B1 (sulfotransferase family 2B member 1)
- INAVA (innate immunity activator)
- HGD (homogentisate 1,2-dioxygenase)
- RAP1GAP (RAP1 GTPase activating protein)
- KCNK5 (potassium two pore domain channel subfamily K member 5)
- LLGL2 (LLGL scribble cell polarity complex component 2)
- ITGB4 (integrin subunit beta 4)
